Transcription factor: IRF6 (interferon regulatory factor 6)
Species: Homo sapiens
Database: ChEA3 tissue library, osteoblast
Content: genes co-expressed with the factor in samples of this tissue

Co-expressed genes (300):
CD96, RP11-415I12.1, LRRN1, HSPD1P7, LL0XNC01-220B11.1, MTCYBP31, MTND4LP24, RP11-132E11.3, RP5-1068B5.1, VGLL1, RPL21P112, CCKAR, RP11-548K12.10, CXADRP1, MLC1, RP11-336A10.7, KRT23, RPL37P15, COPS8P2, STIM2, OR1L6, GCSHP4, CNTNAP1, RPS4XP23, AC002310.10,
TRIM60P17, RP11-638L3.2, OR2A13P, SNRPD2P1, CBX3P9, SDR42E1P3, ECM1P2, RP11-90E9.1, CLIC4, RIMKLB, PRSS12, NAPEPLD, RP11-478H16.1, LGR4, HAPLN1, CTD-2165H16.3, C21orf140, DAG1, RP11-540B6.3, PLEKHG4, RP11-332L8.1, NPR1, HCG9P5, BUB1B-PAK6, GIMD1,
FBXO11, RP11-280K24.6, RCC2P1, ENSAP1, PLCD4, SOX9, TOMM20P3, AC105399.2, AC254995.1, RANP4, NHSL2, HNRNPA1P58, PRELID3BP7, TBC1D3C, PCDHGA7, TMSB4XP4, IFNA16, FCHSD2, IL17RD, SPCS2P3, HERC2P10, SLC38A2, PRSS56, RP11-796G6.1, FOXJ2,
AC079834.1, SLC9A5, MET, PEAR1, OVGP1, CTD-2623N2.3, HMGN1P26, AC083873.4, RP11-848G14.2, HNRNPA1P67, RP11-762H8.2, RP11-568K15.2, RP3-352A20.1, RP11-56H7.2, FBXW2, LRRC77P, ATP5F1AP8, RP13-585F24.1, LYG1, H3-5, MFAP5, ZBED5, ZNF418, DNAH10OS, RP1-290F12.3,
NUDT17, ALPI, AC079448.1, MARK2P9, ZNF287, LOXL1, AC008746.5, RP11-540B6.2, ANXA9, RP11-640N20.6, CTD-2517O10.5, NFIB, RP11-1319K7.1, RP11-195E2.2, RP11-290L7.3, LRRC71, B3GALNT1, VSTM2L, RPL7AP73, NHS, ZNF45, RAB3GAP1, RP1-272E8.1, RPL23AP46, MTMR11,
TRIM4, FLRT3, PTGIS, PDE9A, RAB14, FZD7, MYLK4, RP11-305F5.2, KCTD6, RP4-798A17.5, EXOG, KCNJ10, ENG, PCDHGA5, GREM2, RP11-543P15.1, RP5-874C20.6, ZNF662, LANCL1, GLIS2, NFIX, THBS2, ZNF763, C4orf17, RP11-369J21.13,
RP1-20N2.7, RP11-295P9.13, RP11-438L7.3, RBM44, NMT2, BACE1, FAN1, KRT19, SUN1, ZNF449, RP11-254G11.1, MN1, PIGZ, ZFP3, GDF5-AS1, VPS36, RNPS1P1, RP11-885B4.2, TBC1D3P5, KRT18P47, RP3-468K18.6, CPEB2, RANBP9, TLR5, RPS6KA3,
RP11-1217F2.1, CPA2, TBC1D19, CH17-258A22.4, SAXO4, TEX21P, WIPF2, BTN2A3P, USP48, KCND3, RP3-423B22.5, OR2C3, PGAM4P1, CALD1, ZNF300, ZC3H7A, CTC-490E21.13, PRUNE2, RP11-791G16.4, PARVA, RPL3P13, ZNF607, SEMA3A, AC069154.4, LATS1,
GTF2I, SNAP23P1, CTD-2587H24.1, MCFD2P1, CH17-8C20.4, CACNB4, PTPN21, FBN1, DESI2, OR10AE1P, MTCYBP19, RBBP4P3, RP11-399N22.3, MYSM1, RP11-463H24.1, AC009963.3, RP11-333A23.1, ZDHHC17, CSF2RB, TRABD2B, RP11-115L11.1, STK38, UBE2V1P2, CCT6P2, RP11-235D19.4,
FZD6, OTUD4, ZNF547, RP11-390G14.1, ETAA1, NFATC1, ATP6AP2, CPA5, SOBP, SPIN3, INCA1, ARHGAP29, LINC00933, UBXN4, GPR107, RNF11, GSTA4, MTATP6P16, SLC39A10, PPP3CB, GDF5, FLG, ITGA7, GTF2IP1, ZNF302,
ARL6IP5, CD164, IFITM10, RP11-864J10.2, SGMS2, CROT, RP11-409C19.2, MEF2A, GS1-600G8.4, ABLIM1, ALDH7A1P1, RPL13AP7, C14orf39, ELOCP19, RP11-100G15.10, CASP3, COLQ, ZNF10, CCDC146, SLC9A6, RP11-295K3.1, OGA, PDZK1, MARCHF6, ATF7,
MASP2, GLUD1P6, MDGA1, PJVK, HNRNPA1P27, UBTD2, TAF1, FHAD1, GLT8D1, RP11-214K3.5, SACK1C, MFNG, AGA, CR2, SLC5A4, SRSF11, SOS1, TMEM43, TIMP2, TJP1, RP11-118H4.1, PALM, ANKRD20A1, BIVM, IFT80
